mouth
Homo sapiens, Harmonizome dataset TISSUES Curated Tissue Protein Expression Evidence Scores

The natural opening through which food passes into the body of an animal and which in vertebrates is typically bounded externally by the lips and internally by the pharynx and encloses the tongue, gums, and teeth. (BRENDA Tissue and Enzyme Source Ontology, BTO_0001090)

Set type: tissue
Association: protein-tissue associations by integrating evidence from manual literature curation
Measurement: association by literature curation

Genes (613):
GINS4, POMP, CENPP, ACSS1, SYNE2, GATB, SYNE1, ACAD11, TRAK1, XIRP1, TMPRSS11A, PDE2A, SLC37A2, RETREG3, GNPTG, SPRR3, LY6D, E4F1, SUCLA2, MAP3K13, LGALS3BP, DIS3L, LSP1, PRB2, RNPS1,
H2BC18, CCDC136, ARRDC2, FETUB, POF1B, ALDH3A1, SLC7A6, DYNAP, RNF4, GALNT1, JCHAIN, THNSL2, CASP3, CCDC88B, JTB, KLK1, AK2, YTHDF3, H2AC18, MYLK3, LCN2, MYL12B, EXOC8, BTN3A2, ST6GALNAC3,
ITGBL1, SH2B1, MLPH, CHD9, SHQ1, CDC50B, CAPS2, PRB3, OS9, MMS19, GSDMA, RPL27A, CLCA4, KLHL34, EDAR, ARHGAP24, CNFN, CLUH, FIGN, OPRPN, CYP4F3, SGMS2, PALLD, PM20D2, BAG3,
C6orf58, TF, PRH2, ACTN1, HTN3, NIPAL4, TSHZ2, CST4, MTUS1, GORASP1, GRHL3, TECR, MPHOSPH9, TAFA2, WDR81, WDR36, SEMA4A, GFM1, HDAC2, EXT1, PCSK5, NDRG1, OR5P2, NR2C1, EPS8,
PRMT2IP, CDK6, RILPL2, OVOL1, SDF4, MSX2, CA13, AMACR, CHRNA1, MUC5B, EPHA4, HLCS, DMBT1, AP2S1, ZNF780A, PIGR, PRB1, PRH1, MEIS2, FNDC3A, ABTB3, ZNF256, KIF2A, EMC1, TPM1,
DNAJC7, BLOC1S3, WNT5A, CEACAM6, KRT17, PRSS36, ALG11, ZBTB7B, JMJD7-PLA2G4B, ACAP2, ARL11, EIF2AK1, TMX3, ADCY4, CEACAM5, STAT6, LIMS1, PCCA, PLA2G4C, MIA2, JMJD7, TJP3, MTRF1L, BBS12, GDPGP1,
HTN1, C1QTNF3, FAM120B, SLC27A3, TICRR, MTX3, ADGRF1, KDM1B, KIF16B, TMEM147, PYGM, CXCL14, RAB35, OR5P3, MDH2, SMIM19, ZNF185, QTRT2, HPS3, TGFBR3, SLC7A8, MMP14, UBL3, RPS16, ARID5B,
KIFBP, NKX2-8, VGLL4, FOXP2, MIB2, GPC1, ZBTB40, OSBPL9, FAM114A1, SIRT3, PLS1, WDR5, CNOT8, PNP, C4A, HP, NPEPPS, XKRX, LCN1, SLC26A2, NLRX1, ST3GAL1, PLA2G4E, LYPD2, ZBTB49,
MR1, NCEH1, UBR3, ZNG1A, CFAP45, ZNF280C, AKR1C2, ZNF704, MAP3K8, SLC45A3, KIF20A, PIK3IP1, ASB15, CLU, AMY1C, GLYR1, GALNT3, CDH3, ABCA13, VPS53, TGIF2, HADHB, AMDHD2, STXBP4, CHRNG,
LMNTD1, NICN1, EXOSC6, IGHA2, CST2, ZRANB3, FABP5, RNF150, BUB3, TMEM131L, VPS26A, KRT84, EHMT2, SHPRH, AMY1B, FES, C6orf136, MACC1, PITX2, AHSG, GNE, C4B, NIP7, PID1, AMBN,
PCNX4, FPGT, BTG1, MPZL2, IRF6, ZNF766, MIA3, SPRR1B, CRYBG2, TRIM7, ATAD3A, DSC2, SPRR2A, THEM5, UGT1A8, WFDC2, PLA2G4B, RPL22, RPS27, FHL1, RBPMS, MAVS, MUC7, SCAMP2, DDIT4L,
RTP2, MPZL3, CST3, EOGT, TMEM167B, RPS5, CUX1, MIGA1, TMPRSS11F, PLEKHG6, EMP1, PI3, RPRD2, RAN, SCP2, POSTN, LRRC8E, RNASE10, SLPI, DSG1, CDYL, ASB18, CORO6, FCGBP, GOLM1,
VCAM1, H2BC26, SDHA, ULK3, CST5, AMY1A, AZGP1, DENND6A, BCL10, ANP32E, SERPINB1, NUDC, ATP13A5, KITLG, FOXP1, WIPF2, CDH1, TUFT1, LTK, GORASP2, SBNO2, ZNF233, RALGAPB, CXCL16, ABRAXAS2,
KLHL40, EMP2, IQSEC2, DSPP, PTK7, PPP3CC, SIX2, PRR27, TNFSF11, FADS2, H2AZ1, RBP1, OR10A5, MTF2, GSN, PINX1, TNFRSF10A, B4GALNT3, LPO, YWHAZ, MRPL58, TRAFD1, A4GALT, LPCAT3, PIWIL4,
DSG3, AASDHPPT, SFT2D2, TMTC3, ZFP90, FGFBP1, UVRAG, TMPRSS2, AKR1C3, SPR, TNFRSF1A, CHKB, SLC7A11, CEMP1, RNF43, ZNF551, RPS25, HSPB7, PLA2G2A, LRG1, RAPGEFL1, MAML3, PHKG1, BUB1B, H6PD,
STAT2, S100A8, MALSU1, UEVLD, CST1, RARG, PSMD12, ASB16, PKP3, DPY19L4, ANO9, XIRP2, STXBP3, SACK1G, KRT78, RAB33B, OR8B8, USH1G, GET3, TPM4, CEP120, MPO, TAX1BP3, SCGB1A1, MFAP5,
LRRN4CL, RBL1, EPHB1, PPARGC1B, IL20RB, BPIFB1, IP6K3, ZNF572, CLCA2, PRB4, PERP, ZNF211, DGCR8, DNER, NUDT8, NIPAL1, PROM2, SLC12A8, TFAM, ATP2A1, P3H2, DST, ALDH3B2, SLC4A11, NEDD1,
FBXO30, ZNF624, SPTSSA, TNNC2, RBM43, HPX, ABCB8, MPP2, DLX2, CREB3L2, KRT15, CYP4F2, MYBPC1, NFE2L2, BMAL2, ACTR2, MYL11, THBS1, FAM13A, BCL2L11, TCN1, SIPA1L2, ALOX15, TMEM268, ABCD4,
PSEN1, FBH1, SMYD4, SSU72, HES2, SPRED1, RAB22A, TMEM87B, KCNJ5-AS1, PTPN12, TIMM8A, ALS2CL, POLR3B, WDR44, PGM2L1, FBXW7, ITPRID2, DYM, SPRR2D, GUCY1B1, APOH, BPIFB2, SLC19A1, PDS5A, ZNF274,
TEP1, MAPK6, ASAP3, OR10A4, NDUFAF2, TMBIM1, ESYT1, ZNF852, ZNF484, LACRT, NEK2, CST8, CENPE, TSPAN9, RNF111, SUV39H1, NAGPA, SMR3B, KRT76, PGRMC2, TCAIM, TYW5, UNG, NECTIN2, SOD2,
PRKACB, ZNF335, SF3B5, KDM3A, ARHGAP44, HOXA10, SLTM, TAX1BP1, MEIS3, AGPS, DMP1, AFMID, APOL2, ADGRF4, ARHGEF19, LCLAT1, DPH2, NUDT7, SCMH1, ARB2A, ADAM15, NPHP3, MOAP1, SPG11, ALAD,
SLC25A28, PPP2R5A, RABGGTA, CORO7, MRPS27, ACSS2, RSRC1, ZNF569, GNAS, MCU, TIGD6, OR8D2, AFM, ORM1, SERPINB13, CREG1, PIP, ALDH1A3, PPFIBP2, CRYBG3, KIF4A, GPR155, PERM1, ZNF197, KRT1,
RPS17, ACTR6, CEACAM8, OTUD4, LARP4, PAXIP1, TPD52, SNTN, TIMP1, FREM2, KIAA0753, BEST3, KLF4, THOC2, GNAL, AMPD1, USP13, ARHGAP36, FAM3D, PODN, MMP20, CSTA, SH2D3A, ZNF480, C15orf62,
LYRM1, RHCG, ZNF543, GJB7, MDM2, LZIC, FOSL2, ZNF440, OR8D1, CD46, POLR3E, GSDMD, ARHGEF37, TGM3, PPP2R3A, LYSMD4, TAF15, VPS35L, TMEM154, MYO6, KRT13, H2AC19, SENP6, OIT3, SLC39A11,
PDE4C, ATP13A4, SCIN, DTX3L, POU6F1, ZMYND8, ZNF827, CLEC4F, PLAG1, VWA2, SLC22A3, CRIPT, BPIFA2
